# thymidylate synthase activity

Organism: Candida tropicalis MYA-3404
Source: Gene Ontology annotations
Aspect: molecular function
Evidence codes: IEA electronic annotation

Catalysis of the reaction: 5,10-methylenetetrahydrofolate + dUMP = 7,8-dihydrofolate + thymidylate.

Genes annotated directly (1):
- CDC21 (thymidylate synthase): enables, IEA

Identifier: GO:0004799
Parent terms: is a 5,10-methylenetetrahydrofolate-dependent methyltransferase activity
